# auditory behavior

Organism: Mus musculus
Source: miEAA, miRPathDB GO Biological process mature

microRNAs (1):
- mmu-miR-16-5p
